regulation of RNA stability
Macaca mulatta, Gene Ontology annotations

Any process that modulates the propensity of RNA molecules to degradation. Includes processes that both stabilize and destabilize RNAs.

Identifier: GO:0043487
Parent terms: is a regulation of catabolic process; is a post-transcriptional regulation of gene expression; is a regulation of RNA metabolic process; is a regulation of biological quality
Regulates: regulates RNA catabolic process
Child terms with annotated genes: regulation of tRNA stability (2); regulation of mRNA stability (133); RNA stabilization (59); regulation of rRNA stability (1); RNA destabilization (68)
Aspect: biological process
Evidence codes: IEA electronic annotation

Genes annotated directly (1):
- PARN (poly(A)-specific ribonuclease): involved in, IEA

Further genes annotated to more specific terms (143):
A0A1D5RGM0, A0A5F8ABZ3, ADARB2, AGO2, ALKBH5, ANGEL2, APEX1, ARID5A, AXIN2, BOLL, CARHSP1, CNOT1, CNOT2, CNOT3, CNOT4, CNOT6, CNOT7, CNOT8, CPEB3, CSDC2, CSDE1, DAZL, DCP1A, DCP1B, DCP2,
DCPS, DDX49, DHX36, DHX9, DIS3L2, DKC1, DND1, E2F1, EIF4ENIF1, ELAVL1, ELAVL4, FAM76B, FASTK, FASTKD1, FASTKD2, FASTKD3, FASTKD4, FASTKD5, FBLL1, FMR1, FTO, FXR1, FXR2, GIGYF2, GTSF1,
HELZ, HNRNPD, HNRNPU, IGF2BP1, IGF2BP2, IGF2BP3, IKBKE, KHNYN, KHSRP, LARP1, LARP1B, LIN28B, LOC100271729, MAPKAPK2, MEIOC, METTL1, METTL14, METTL16, METTL3, METTL4, MOV10, MYD88, NAF1, NANOS1, NANOS2,
NANOS3, NOCT, NPM1, NYNRIN, PABPC1, PABPN1L, PAIP1, PAN2, PAN3, PATL1, PATL2, PDE12, PHAX, PIAS4, PIWIL1, PIWIL2, PLEKHN1, PNLDC1, PNPT1, PRRC2A, PUM1, PUM2, QKI, RBM24, RBM33,
RBM47, RC3H1, RC3H2, ROCK1, SAMD4A, SAMD4B, SENP1, SYNCRIP, TARDBP, TENT4A, TENT5A, TENT5B, TENT5C, TENT5D, THRAP3, TIRAP, TNRC6B, TNRC6C, TOB1, TRAF2, TRAF3IP2, TRAF5, TRDMT1, TRIM71, TUT1,
TUT4, TUT7, UPF1, VIM, VIP, YTHDF1, YTHDF2, YTHDF3, ZC3H12A, ZC3H12B, ZC3H12C, ZC3H12D, ZC3H14, ZC3H18, ZCCHC17, ZFP36, ZFP36L1, ZFP36L2
